YWHAEP7 (Homo sapiens): relations recorded in curated interaction databases

YWHAEP7 interacts with PLEKHA4 (BioGRID) [PMID 31091453].